# Congenital Erythropoietic Porphyria (CEP) or Gunther Disease

Organism: Mus musculus
Source: SMPDB, Enrichment Map gene sets
Note: members projected from human orthologs

Genes (15):
- Alad (aminolevulinate, delta-, dehydratase)
- Alas1 (aminolevulinic acid synthase 1)
- Blvra (biliverdin reductase A)
- Cox10 (heme A:farnesyltransferase cytochrome c oxidase assembly factor 10)
- Cox15 (cytochrome c oxidase assembly protein 15)
- Cpox (coproporphyrinogen oxidase)
- Fech (ferrochelatase)
- Flvcr2 (feline leukemia virus subgroup C cellular receptor 2)
- Ftmt (ferritin mitochondrial)
- Gusb (glucuronidase, beta)
- Hmbs (hydroxymethylbilane synthase)
- Hmox1 (heme oxygenase 1)
- Ppox (protoporphyrinogen oxidase)
- Urod (uroporphyrinogen decarboxylase)
- Uros (uroporphyrinogen III synthase)

Identifier: SMP0000345
